# CPS 11

Organism: Homo sapiens
Source: Harmonizome dataset CTD Gene-Chemical Interactions
Set type: chemical
Association: gene-chemical associations by manual literature curation
Measurement: association by literature curation

Genes (8):
- STAT3 (signal transducer and activator of transcription 3)
- CASP8 (caspase 8)
- MAPK3 (mitogen-activated protein kinase 3)
- PARP1 (poly(ADP-ribose) polymerase 1)
- MAPK14 (mitogen-activated protein kinase 14)
- AKT1 (AKT serine/threonine kinase 1)
- MCL1 (MCL1 apoptosis regulator, BCL2 family member)
- MAPK1 (mitogen-activated protein kinase 1)

Link: http://ctdbase.org/detail.go?type=chem&acc=C494620
